Organism: Homo sapiens
Source: miEAA, NPInter mature

microRNAs (12):
- hsa-miR-668-3p
- hsa-miR-487a-3p
- hsa-miR-339-5p
- hsa-miR-323a-3p
- hsa-miR-377-3p
- hsa-miR-532-3p
- hsa-miR-3167
- hsa-miR-342-3p
- hsa-miR-331-3p
- hsa-miR-876-5p
- hsa-miR-670-5p
- hsa-miR-376c-3p

microRNA set: RP11-334E6.10
